mmu-miR-223-3p
Mus musculus, DIANA-TarBase v9

Targets supported by ELISA, Western Blot, qPCR (1):
- Mmp9 (matrix metallopeptidase 9)

Targets supported by HITS-CLIP (214):
Syncrip, Slc25a3, Nr3c1, Hcfc1, Midn, Dpysl2, Trappc1, Chdh, Kitl, Mal2, Rc3h2, Qki, Cers5, Sgpl1, Atl2, Gspt1, Ireb2, Hmgcs2, Eef1a1, Myh9, Slc38a2, Psmd8, Nedd4, Wdr37, Aass,
mt-Co1, Pcdh7, Cebpa, Fam199x, Top1, Rasgef1b, Nudt7, Ctnnd1, Nfic, Dmgdh, Usf2, Erlec1, Fn1, Gpt2, Hao1, Fos, Ugt2a3, Fuca1, Rreb1, Tasor2, Ahnak, Rexo2, Dync1i2, Mob4, Lgals8,
Rhot1, Spred1, Ipo5, Tnrc18, Tapt1, Aldh1l1, Actr3, Ago2, Gpx4, Akt3, Pik3cg, Cacul1, Specc1l, Rwdd2b, Uso1, Mrpl50, Chd7, Yod1, Lamp1, Hip1, Ywhaz, Med13l, H6pd, Ubap2l, Ywhae,
Tcf12, Ank, Rab3gap1, Pogz, Lap3, Gpi1, Ehd3, Mtss1, Acadvl, Capza2, Gpr39, Maged1, Nipal3, Amfr, St3gal1, Pbld1, Gopc, Adh4, Cnot1, Phactr4, Zmiz1, Rnf111, Uox, Cds2, Ptchd1,
Tnks2, Ash1l, Atp6v1c1, Papola, Snx5, Ttc39c, Siah2, Rrm1, Herc1, Itgav, Hnrnpl, Ubtf, Brca2, Atp5f1a, Rack1, Mpeg1, Lsm14b, Mfhas1, Ddx3x, Ahcyl1, Kat14, Maea, Zzef1, Tent4b, Copa,
Atp8a1, Ankrd33b, Nmt1, Pdia6, Nras, Lrp5, Septin8, Sar1a, Cdk7, Tob2, Rbbp5, Lsm14a, Chd4, Uba1, Prkar2a, Hsp90b1, Slc35a3, Pik3c2a, Ythdf3, Faah, Nfya, Agxt2, Mga, Slco1b2, Acly,
Zfp740, Crip2, Lfng, Man1a2, Heatr6, Pum1, Eif4g3, Vps39, Csde1, Ralgapb, Bptf, Cyfip1, Srpk2, Zfp871, Hif1a, Grsf1, Syvn1, Kcnk6, Mycbp2, Leprot, Macf1, Dctn1, Calr, Xdh, F9,
Pck1, Fbxo7, Bkgd, Rnf13, Slc24a3, Apc, Suds3, Tram1, Serinc1, Erbin, Eef1b2, Sec24c, C3, Rint1, Ncor2, Cyp4a10, Klf7, B230219D22Rik, Ep300, Glud1, Psd3, Sgpp1, Adh5, Fgd3, Oat,
Mthfd1, Asgr1, Txnrd1, Tiparp, Prdx6, Trappc9, Wdfy3, Igf1, Hspa4, Tagln, Sparc, Smarcc2, Pacs2, Tnrc6a

Targets supported by HITS-CLIP, Microarrays (2):
C4bp Sp3

Targets supported by HITS-CLIP, Microarrays, RNA-Seq, RPF-Seq (1):
- Cers6 (ceramide synthase 6)

Targets supported by HITS-CLIP, RNA-Seq (12):
- Bach1 (BTB and CNC homology 1, basic leucine zipper transcription factor 1)
- Sgk1 (serum/glucocorticoid regulated kinase 1)
- Alcam (activated leukocyte cell adhesion molecule)
- Cnn3 (calponin 3, acidic)
- Sash1 (SAM and SH3 domain containing 1)
- Snap47 (synaptosomal-associated protein, 47)
- Stim1 (stromal interaction molecule 1)
- Fth1 (ferritin heavy polypeptide 1)
- Parvb (parvin, beta)
- Glul (glutamate-ammonia ligase)
- Rnf34 (ring finger protein 34)
- Foxj2 (forkhead box J2)

Targets supported by HITS-CLIP, RNA-Seq, RPF-Seq (2):
Brpf3 Itih1

Targets supported by HITS-CLIP, RPF-Seq (6):
Vamp2, Trp53inp2, Rasa1, Myh10, Purb, Tnrc6b

Targets supported by Immunofluorescence (1):
- Ly6a (lymphocyte antigen 6 family member A)

Targets supported by Microarrays (82):
- Adcy7 (adenylate cyclase 7)
- Aldh5a1 (aldhehyde dehydrogenase family 5, subfamily A1)
- Aldoc (aldolase C, fructose-bisphosphate)
- Ankrd61 (ankyrin repeat domain 61)
- Apoc2 (apolipoprotein C2)
- Arg1 (arginase, liver)
- Arrdc3 (arrestin domain containing 3)
- Atp6v1g2 (ATPase, H+ transporting, lysosomal V1 subunit G2)
- AU041133 (expressed sequence AU041133)
- Bpifa2 (BPI fold containing family A, member 2)
- Ccnb1ip1 (cyclin B1 interacting protein 1)
- Cd79b (CD79B antigen)
- Cep135 (centrosomal protein 135)
- Chia1 (chitinase, acidic 1)
- Cirbp (cold inducible RNA binding protein)
- Clec4b1 (C-type lectin domain family 4, member b1)
- Clip2 (CAP-GLY domain containing linker protein 2)
- Cmbl (carboxymethylenebutenolidase homolog)
- Cyb561 (cytochrome b-561)
- Eef1g (eukaryotic translation elongation factor 1 gamma)
- Eva1b (eva-1 homolog B)
- Fam124a (family with sequence similarity 124, member A)
- Fbxl2 (F-box and leucine-rich repeat protein 2)
- Fbxl5 (F-box and leucine-rich repeat protein 5)
- Fubp3 (far upstream element (FUSE) binding protein 3)
- Gng2 (guanine nucleotide binding protein (G protein), gamma 2)
- Gngt2 (guanine nucleotide binding protein (G protein), gamma transducing activity polypeptide 2)
- Gpr35 (G protein-coupled receptor 35)
- Hypk (huntingtin interacting protein K)
- Il4i1 (interleukin 4 induced 1)
- Impg1 (interphotoreceptor matrix proteoglycan 1)
- Itgam (integrin alpha M)
- Itgb3 (integrin beta 3)
- Itih5 (inter-alpha-trypsin inhibitor, heavy chain 5)
- Klhl12 (kelch-like 12)
- Klra2 (killer cell lectin-like receptor, subfamily A, member 2)
- Klrb1f (killer cell lectin-like receptor subfamily B member 1F)
- Lcn11 (lipocalin 11)
- Lpar3 (lysophosphatidic acid receptor 3)
- Morn3 (MORN repeat containing 3)
- Ndrg1 (N-myc downstream regulated gene 1)
- Nxt2 (nuclear transport factor 2-like export factor 2)
- Olfm1 (olfactomedin 1)
- P2ry10 (purinergic receptor P2Y, G-protein coupled 10)
- Pcmtd2 (protein-L-isoaspartate (D-aspartate) O-methyltransferase domain containing 2)
- Pdlim5 (PDZ and LIM domain 5)
- Pgap3 (post-GPI attachment to proteins 3)
- Pglyrp2 (peptidoglycan recognition protein 2)
- Pi4k2b (phosphatidylinositol 4-kinase type 2 beta)
- Pkib (protein kinase inhibitor beta, cAMP dependent, testis specific)
- Pkn1 (protein kinase N1)
- Prr36 (proline rich 36)
- Prr5l (proline rich 5 like)
- Ptprr (protein tyrosine phosphatase receptor type R)
- Rab23 (RAB23, member RAS oncogene family)
- Rdh11 (retinol dehydrogenase 11)
- Reep2 (receptor accessory protein 2)
- Retn (resistin)
- Rnase4 (ribonuclease, RNase A family 4)
- Rtn4rl2 (reticulon 4 receptor-like 2)
- Scd2 (stearoyl-Coenzyme A desaturase 2)
- Selenop (selenoprotein P)
- Serinc5 (serine incorporator 5)
- Siglecf (sialic acid binding Ig-like lectin F)
- Sirpb1a (signal-regulatory protein beta 1A)
- Six1 (sine oculis-related homeobox 1)
- Slc29a1 (solute carrier family 29 (nucleoside transporters), member 1)
- Slc36a4 (solute carrier family 36 (proton/amino acid symporter), member 4)
- Slc39a8 (solute carrier family 39 (metal ion transporter), member 8)
- Slco4a1 (solute carrier organic anion transporter family, member 4a1)
- Supt16 (SPT16, facilitates chromatin remodeling subunit)
- Tax1bp3 (Tax1 (human T cell leukemia virus type I) binding protein 3)
- Tent5a (terminal nucleotidyltransferase 5A)
- Tlr1 (toll-like receptor 1)
- Tmt1a2 (thiol methyltransferase 1A2)
- Tnni3 (troponin I, cardiac 3)
- Wfdc18 (WAP four-disulfide core domain 18)
- Wtip (WT1 interacting protein)
- Zbtb18 (zinc finger and BTB domain containing 18)
- Zcchc13 (zinc finger, CCHC domain containing 13)
- Zdhhc2 (zinc finger, DHHC domain containing 2)
- Zmynd15 (zinc finger, MYND-type containing 15)

Targets supported by Microarrays, RNA-Seq (20):
Bco2 Bmx Cyp4f18 D6Ertd527e Fcgr4 H1f4 Isoc2b Mob3c Myo7a Rab11fip5 Rhob Rrm2 Scd1 Siglece Tgm1 Tnfsf14 Trpm4 Tspan2 Zc3h12d Zfp696

Targets supported by Microarrays, RNA-Seq, RPF-Seq (40):
- Acp5 (acid phosphatase 5, tartrate resistant)
- Adam19 (ADAM metallopeptidase domain 19)
- Adgrg5 (adhesion G protein-coupled receptor G5)
- Ago4 (argonaute RISC catalytic subunit 4)
- Apoe (apolipoprotein E)
- Basp1 (brain abundant, membrane attached signal protein 1)
- Ccl6 (C-C motif chemokine ligand 6)
- Ccr5 (C-C motif chemokine receptor 5)
- Cd38 (CD38 antigen)
- Ctsl (cathepsin L)
- Dhrs3 (dehydrogenase/reductase 3)
- Dusp1 (dual specificity phosphatase 1)
- Esm1 (endothelial cell-specific molecule 1)
- F7 (coagulation factor VII)
- Fbxo8 (F-box protein 8)
- Foxd4 (forkhead box D4)
- Gns (glucosamine (N-acetyl)-6-sulfatase)
- Gpld1 (glycosylphosphatidylinositol specific phospholipase D1)
- Gpr15 (G protein-coupled receptor 15)
- Igfbp6 (insulin-like growth factor binding protein 6)
- Lrmda (leucine rich melanocyte differentiation associated)
- Ly86 (lymphocyte antigen 86)
- Lypd6b (LY6/PLAUR domain containing 6B)
- Mgam (maltase-glucoamylase)
- Mr1 (major histocompatibility complex, class I-related)
- Mt2 (metallothionein 2)
- Napepld (N-acyl phosphatidylethanolamine phospholipase D)
- Nnmt (nicotinamide N-methyltransferase)
- Npl (N-acetylneuraminate pyruvate lyase)
- Nxpe4 (neurexophilin and PC-esterase domain family, member 4)
- Parp9 (poly (ADP-ribose) polymerase family, member 9)
- Pirb (paired Ig-like receptor B)
- Rab2b (RAB2B, member RAS oncogene family)
- Rgs2 (regulator of G-protein signaling 2)
- Rnasel (ribonuclease L (2', 5'-oligoisoadenylate synthetase-dependent))
- Smpdl3a (sphingomyelin phosphodiesterase, acid-like 3A)
- Stag3 (STAG3 cohesin complex component)
- Steap4 (STEAP family member 4)
- Wfdc17 (WAP four-disulfide core domain 17)
- Xpc (xeroderma pigmentosum, complementation group C)

Targets supported by Microarrays, RPF-Seq (17):
Abtb3, Cbr3, Crebrf, Dock1, Eps8, Gadd45g, Galnt9, Gpr15lg, Id3, Il13ra1, Lct, Mgl2, Mustn1, Nkapl, Nuak1, Rhov, Yae1d1

Targets supported by RNA-Seq (859):
1700030K09Rik, 1700109H08Rik, 2610008E11Rik, 3110040N11Rik, 4930544G11Rik, 4931414P19Rik, 9930111J21Rik1, Aatk, Abhd12, Abraxas2, Acad10, Acad12, Acadm, Aco1, Acot10, Acsf2, Acsl3, Actg1, Acvr1b, Acy3, Acyp2, Adam1a, Adcy6, Adgra3, Adora2a,
Agap1, Agrn, AI182371, AI597479, Aida, Aipl1, Ak2, Ak7, Akap17b, Alad, Aldh1l2, Alg11, Alox5, Angptl3, Ank1, Ankar, Ankrd16, Ankrd24, Ankrd46, Aph1b, Aph1c, Apoa2, Apobec1, Arg2, Arhgap33,
Arhgef12, Arhgef28, Arl10, Arl11, Arl14ep, Arl4d, Armcx5, Arsk, As3mt, Asgr2, Atg10, Atg9b, Atp11a, Atp5mg, Atp6v1g1, Atpaf1, Atrnl1, AW146154, AY358078, B230217C12Rik, B3galt6, B3gnt7, B3gnt9, Bace1, Bahcc1,
Baiap3, Bbc3, BC005624, Bcdin3d, Bcl2, Bex3, Bex6, Bloc1s2, Bmi1, Bmp2k, Bmyc, Brme1, Brms1l, C1qb, C1qtnf12, C1rl, C2cd2l, C3ar1, C4b, Cables2, Cadm3, Calcoco1, Camkk1, Camkmt, Catsper2,
Cbr1, Cbx2, Cbx8, Ccdc102a, Ccdc112, Ccdc120, Ccdc126, Ccdc134, Ccdc146, Ccdc150, Ccdc159, Ccdc167, Ccdc171, Ccdc40, Ccdc61, Ccdc62, Ccdc63, Ccl2, Ccs, Cd1d1, Cd226, Cd24a, Cd300ld, Cd320, Cd46,
Cd99l2, Cdc14b, Cdcp1, Cdk10, Cdk14, Cdk20, Cdk5r1, Cdyl2, Ceacam10, Cenpn, Cep41, Cercam, Cfap44, Chil4, Chlsn, Chml, Cited4, Ckb, Cks2, Clcn4, Clcn5, Clic4, Cln8, Clock, Clpx,
Cmah, Cmklr1, Cmpk2, Cmtm6, Cmtm8, Colq, Coq8b, Cox11, Cox20, Cox7c, Cped1, Cplane2, Cradd, Crcp, Creb5, Crebl2, Creld1, Cry2, Cryab, Cryba4, Cryl1, Cryzl2, Csad, Csf3r, Ctnnal1,
Cttn, Cttnbp2nl, Cuedc1, Cul7, Cxcr2, Cyb561d1, Cyb5r3, Cyp27a1, Cyp4v3, Cysltr1, D2hgdh, Dapk3, Dcaf7, Dcdc2b, Ddah2, Ddx59, Desi2, Dgcr6, Dgkg, Dhrs13, Dkkl1, Dmac2l, Dmkn, Dnajc28, Dner,
Dnpep, Dock4, Dop1b, Dpy19l4, Dscam, Dscc1, Dtx2, Dtx3, Dusp18, Dusp28, Dynlt5, E2f3, Eaf1, Ears2, Efcab5, Eid2b, Eif2s3y, Eif5a2, Elob, Elovl6, Enc1, Engase, Eny2, Epb41l3, Epg5,
Evpl, Exoc3l, Exoc3l4, Exoc6b, Fads3, Fads6, Fam120c, Fam151b, Fam193b, Fam221a, Fam234a, Fam3a, Fam98c, Fan1, Farp1, Farp2, Fbln2, Fbp1, Fbxl20, Fbxl8, Fbxo16, Fbxo17, Fbxw24, Fbxw4, Fcgrt,
Fdxacb1, Ferry3, Ffar2, Fgfbp3, Fhl3, Fibp, Ficd, Fignl2, Fitm2, Fkbp1b, Fkbp7, Flt1, Fmo5, Fosl2, Foxj3, Foxn3, Frmd6, Fst, Fuz, Fxn, Fyb2, Fzd7, Gab2, Gal, Galm,
Gbp4, Gem, Gimap1, Gins3, Gja5, Gjb3, Gm14295, Gm14325, Gm4787, Gm49359, Gna11, Gnat2, Gng11, Gp1ba, Gpank1, Gpr137b, Grap2, Grcc10, Grik5, Gstm1, Gstm4, Gtf2ird1, Gtf2ird2, Guca1a, Gxylt1,
Gykl1, Gzmm, H1f1, H2-Oa, H2-Q7, H2-T23, H2ac10, H2ac13, H2ac20, H2ac6, H2az1, H2bc7, H3c1, H3c3, H3c4, H4c11, H4c14, Hal, Hdac8, Herc3, Hint3, Hlx, Homer2, Hoxa3, Hoxb3,
Hpcal1, Hpn, Hps1, Hpse, Hsbp1l1, Hsd3b7, Hspbap1, Htatip2, Hvcn1, Hyal2, I830077J02Rik, Iba57, Idi1, Ids, Ier3, Ifi207, Ifitm5, Ift70a1, Ift88, Igflr1, Ighmbp2, Igsf9b, Il12a, Il3ra, Il4ra,
Impg2, Inafm1, Ing5, Ino80c, Inpp5a, Insl6, Irf9, Itga10, Itga2, Itgb1bp2, Itgb5, Itm2c, Itpkb, Izumo4, Jhy, Jun, Katnip, Kbtbd11, Kcnk5, Kcnq5, Kctd5, Kctd6, Kif1b, Klc2, Klf2,
Klhl21, Klhl24, Klhl35, Klhl36, Klhl8, Klk13, Ksr1, L3mbtl3, Lancl1, Laptm4b, Lax1, Layn, Ldhal6b, Lenep, Leng8, Letmd1, Lgals4, Lhpp, Lin37, Lipt2, Lmbrd2, Lratd2, Lrrc28, Lrrc58, Lrrc75a,
Lsr, Ltbp1, Lysmd3, Lzts2, Lzts3, Maff, Mafk, Maml2, Map3k6, Map7d3, Map9, Mapk11, Marchf3, Marchf9, Matn2, Mcoln2, Mdfi, Med18, Med19, Mertk, Mettl27, Mettl4, Mex3a, Mfge8, Mical2,
Minpp1, Mkrn1, Mllt6, Mlph, Mmd, Mnd1, Mok, Mplkipl1, Mpzl3, Mrc1, Mrpl40, Ms4a4b, Ms4a4c, Msantd1, Mtcp1, Mterf1b, Mtfp1, Mthfsl, Mtus2, Muc2, Myct1, Myl9, Myo1d, Myoz1, Mzf1,
Naaa, Nanos1, Nck2, Nckap5, Ndufb4, Ndufs5, Neb, Necab3, Nemp2, Nenf, Nfatc2, Nherf4, Nhsl2, Nicn1, Ninl, Nkg7, Nlrp1a, Nlrp1b, Noct, Nphp3, Nptx1, Nr1d2, Nrbf2, Nudt14, Nudt16,
Nup210l, Nxf2, Nxpe3, Oas2, Odad1, Oit3, Ophn1, Ormdl3, Osgin1, Oxnad1, P2ry1, P2ry13, P2ry6, Paip2, Paip2b, Pak4, Pals1, Paqr4, Pard3b, Pcp4l1, Pctp, Pcx, Pdcd4, Pde1b, Pde3a,
Pde4a, Pde4c, Pdgfrl, Penk, Pex14, Pgam1, Pgap1, Pgap4, Pheta1, Phf1, Phka1, Phlpp1, Phospho1, Phospho2, Phyh, Pigw, Pik3r3, Pink1, Pip4p1, Pkd2l2, Pkdcc, Plcl1, Plekha8, Plekhn1, Plp2,
Plxna3, Plxna4, Plxnb3, Pnpla6, Podnl1, Pold4, Poln, Polr3gl, Polr3k, Ppcdc, Ppfia4, Ppia, Ppm1j, Ppm1k, Ppp1cc, Ppp1r13b, Ppp1r16a, Ppp1r3d, Pradc1, Prdm5, Prkaa2, Prkcg, Prkx, Ptger2, Ptges2,
Ptges3, Ptms, Ptpn22, Pttg1ip, Pygb, Rab11fip4, Rab35, Rab37, Rab3a, Rab3ip, Rac3, Raet1d, Rapgef3, Rarg, Rasip1, Rbm45, Rdh5, Rec8, Retreg3, Rffl, Rflnb, Rgs11, Rhoj, Rhpn2, Ring1,
Rmdn2, Rmp24, Rnase6, Rnd2, Rnf125, Rnf215, Rnf217, Rnf24, Ropn1l, Rora, Rph3a, Rpl10, Rpl11, Rpl15, Rpl17, Rpl27a, Rpl35, Rpl37a, Rpp14, Rpp40, Rps16, Rps17, Rps27a, Rps6kc1, Rsl24d1,
Rsph1, Rtl6, Rubcnl, Sap25, Saxo4, Sco1, Scrg1, Scrn3, Scyl1, Sdc1, Sdc4, Sdhaf3, Sec14l2, Sec16b, Selenbp1, Selenom, Selenoo, Septin1, Serpini1, Sesn3, Sgo1, Sgsh, Sh3pxd2a, Shb, Shpk,
Shroom3, Sik1, Slc10a3, Slc12a5, Slc16a13, Slc17a5, Slc22a20, Slc25a16, Slc25a22, Slc25a26, Slc25a29, Slc25a43, Slc29a2, Slc32a1, Slc35f6, Slc37a4, Slc38a9, Slc39a1, Slc41a1, Slc41a3, Slc44a4, Slc45a4, Slc49a3, Slc52a2, Slc5a11,
Slc67a2, Slc9a5, Slc9a9, Slfn14, Slit1, Smad1, Smad6, Smarcd1, Smarce1, Smg9, Smim12, Smim3, Smpd2, Snai3, Snap29, Snrpd2, Snta1, Sntb2, Snu13, Snupn, Socs3, Socs5, Sord, Sowahd, Sox12,
Sp110, Spag4, Spata1, Spata2l, Spata6, Spopl, Srd5a1, Srgap3, Srsf3, St18, St6galnac2, Stard3, Stard7, Sting1, Stk38l, Stkld1, Stmn1, Stn1, Stx17, Stx2, Sumo3, Supt4a, Susd3, Svep1, Sycp2,
Syp, Taf8, Tamalin, Tas1r1, Tbc1d19, Tbc1d9, Tcaf2, Tcam1, Tceal8, Tcp11x2, Tdrd7, Tgfbi, Tgm3, Thap1, Themis2, Timp3, Tjp1, Tjp3, Tmc4, Tmc6, Tmed8, Tmeff1, Tmem106b, Tmem108, Tmem119,
Tmem140, Tmem141, Tmem154, Tmem167b, Tmem17, Tmem171, Tmem198b, Tmem203, Tmem38b, Tmem65, Tmem81, Tmem86b, Tmprss7, Tmub2, Tmx2, Tnfrsf4, Tnfrsf8, Tnni2, Tomm20, Tprkb, Traf4, Traf6, Tram2, Trappc6a, Trdmt1,
Triap1, Trib2, Trim30a, Trim56, Trim62, Trpc2, Trpc6, Trpm6, Tsen15, Ttc41, Ttc8, Ttll1, Ttll11, Ttll3, Ttyh2, Tuba3b, Tuft1, Tusc1, Tusc2, Twnk, Txnip, Tymp, Tyro3, Tyw2, Ubald2,
Ube2d1, Ube2v1, Ubiad1, Uevld, Ufm1, Ugt8a, Usp11, Usp44, Vegfd, Vhl, Vldlr, Vps26c, Vwa7, Wars1, Wbp1, Wdr35, Wdr5b, Wdr83, Wdr91, Wdsub1, Wfs1, Xylb, Yy2, Zbed4, Zbtb26,
Zbtb3, Zbtb41, Zbtb8a, Zbtb9, Zcchc24, Zcwpw1, Zdhhc4, Zfand1, Zfp1006, Zfp157, Zfp235, Zfp24, Zfp248, Zfp275, Zfp3, Zfp316, Zfp319, Zfp322a, Zfp358, Zfp36l1, Zfp383, Zfp418, Zfp455, Zfp46, Zfp503,
Zfp507, Zfp512b, Zfp541, Zfp551, Zfp558, Zfp563, Zfp566, Zfp595, Zfp599, Zfp61, Zfp628, Zfp647, Zfp689, Zfp729a, Zfp747, Zfp747l1, Zfp772, Zfp773, Zfp775, Zfp78, Zfp781a, Zfp821, Zfp931, Zfp94, Zfp946,
Zfp947, Zfp949, Zfp952, Zfp976, Zfp994, Zfyve19, Zkscan14, Zscan12, Zswim3

Targets supported by RNA-Seq, RPF-Seq (191):
Gas2l2, Ankrd13b, Lrch1, Pabpc1l, Chil6, Dse, Tshr, Acadsb, Slc23a2, Mfsd6, Hlf, Retnlg, Mcub, Uck1, Aox1, Gpr82, Cd177, Lpin1, Hif1an, Cox7a1, Letm2, Papolb, Prpf40b, Siah1a, Coq8a,
Mitf, Cyren, Lin28a, Plcxd2, Lrp1, Sirt5, Pde7b, Gpc1, Ccm2l, Gpnmb, C1qtnf6, Ccr7, Zfp458, Kifc3, Soat2, Spred3, Klrd1, Batf, Asb13, Nthl1, Clu, Tbc1d12, Dnaaf3, Gab1, Fah,
Wdr20rt, Fbxo25, Thbd, Mllt11, Aff2, Nlrp12, Foxl3, Zmat1, Trmt10a, Ulk2, Naprt, Siglecg, Evi5, Csta2, Cfh, Castor1, Neurl2, Zfp831, Stfa1, Appl2, Zfp867, S1pr3, Zfp870, 2610318N02Rik, Fbxo44,
Ptgfrn, Zc3h3, Cfap68, Tmem71, Slc26a9, Rap2a, Ctdspl, Ermard, Zfp951, Sirpb1c, Ift70b, Cftr, Pgcka1, Sox13, Gfpt1, Rwdd2a, Ctse, Cfap119, Arhgef40, Mtmr10, Harbi1, Epas1, Dbn1, Socs1, Ccl3,
Serpinb1b, Arsg, Dyrk1b, Igf2bp3, Zfp963, Stk39, Zfp607b, 3110009E18Rik, Atoh8, Siglec1, Mindy2, St8sia4, Kpna2, Sned1, Pyroxd2, Tmsb15l, Zfp780b, Elovl3, Dmwd, Chit1, Nectin2, Magi3, Natd1, Camk1, Oscp1,
F8a, Ppp1r3f, Zscan20, F11r, Zfp97, Pbx4, Prkce, Slc25a23, Man1c1, Cpt1b, Slc25a14, Fbxo4, Zfp579, Tmc7, Ube2e2, Csta1, Tgfbr3, Zfpm1, Tulp3, Tchh, Afap1, Klf11, Dhx58, Havcr2, Abcc2,
Crtac1, Prox2, Gpr55, Bsn, Tnfsf12, Sirpb1b, Cnst, Atp8b1, Tsc22d3, Tbc1d16, Rgsl1, Tmt1a, Astn2, Tcta, Serpinb6b, Ltbp3, Fbxw7, Erbb3, Acoxl, Nckap1, Zfp174, Gpc3, Hmces, Hopx, Ube2h,
Rxra, Zfp709, Ambp, Ikzf3, Trim6, Mst1, Hspa8, Cd101, Purg, Echdc3, Rrm2b, Hrh4, Mmp2, Noxred1, Maob, Gpt

Targets supported by RPF-Seq (437):
Vps13c, Mims2, Ppp1r26, Mapda, Polm, Jmy, Adamts10, Ctif, Phf11b, Fstl3, Tbx15, Dlc1, Ston2, Ccdc9b, Csnk1g1, Atp1b1, Ephx2, Cd300lg, Cgnl1, Entrep3, Dus4l, Rps12, Klf8, Fblim1, Pygm,
2900026A02Rik, Rslcan18, 1700025G04Rik, Srr, Tlr5, Gdpd5, Lyrm4, Pklr, Grap, Ankrd63, Gpr137c, Hr, BC049715, Rdm1, Slc46a1, Dennd2a, Dusp23, Tal2, Irgc, Fbxo32, Fbxl13, Ccdc91, Tspyl3, Zdhhc15, Zfp955b,
Cacna1f, 9430038I01Rik, Ctdsp2, Arhgdig, Rgs10, Cyp2j9, Kremen1, Nudt18, Ogdhl, Orai2, Hrh2, Sema4c, Tspan17, Cep83, Bcl2l14, Gm5617, Ca1, Elmod3, Ina, Oosp1, Cideb, Nr1d1, Cd300c2, Gfod2, Abcg3,
F8, Fsd1l, Kctd2, Sgcb, Nfia, Isg15, Cables1, Sall2, Irak1bp1, Plekhg2, Cd96, Cep170b, Zc3hav1l, Krt86, Eeig1, Rassf3, 9130008F23Rik, Scel, Gpd1, Amh, Lrig3, Immp2l, Sh3yl1, Ccdc180, Rasgrp3,
Ppp1r14a, Tle6, Tspan13, Tspoap1, Abca8b, Gm10778, Prkcq, Nkx2-3, Dipk1b, Gamt, Zmat3, Kdm4d, Slc7a4, Lats2, Gpam, Entpd4, Nos2, Clcf1, Ss18l1, Card11, Qpct, Rtl5, Naip1, Smpd5, Amigo1,
Il22ra2, Kcnn3, Gstm2, Kat2b, Fam174a, Zfp90, Galnt11, Zfp759, Gna14, E030030I06Rik, Cdpf1, Dennd5b, Zfp442, Asap2, Erh, Dynlt3, Fzd3, Clmn, 2810408A11Rik, Mul1, Rftn2, Col5a3, Sirpd, Hpdl, Gfod1,
Chrm1, Ms4a8a, Ttc4, Bmf, Rhebl1, Ing4, Mblac2, Dok4, Uros, Fchsd1, Slc25a42, Drc3, Yipf2, Vegfb, Adgrf3, Ska2, Tmem231, Kif3c, Ube2l6, Gimap9, Rnf150, Zbtb10, Ctnnbip1, Hcst, Ptges3l,
Ptrh1, Casp12, Thbs4, Ptma, Pafah1b3, Zfhx2, P3h3, Slc30a4, F5, Rab33a, Zfp580, Zfp14, Capn10, Zfp82, Aplnr, Snapin, Dcaf6, Rmnd1, Lrrc61, Tns2, Rab19, Tagap1, Rph3al, Itgb3bp, Lamb3,
Slc9a7, Fbrsl1, Pxmp2, Epor, Eya1, Rhbdd3, Hid1, Prr7, Morn4, Bbof1, Carmil1, Bmp1, Ovgp1, Flywch2, Fsd2, Ipmk, AU022252, Khdrbs3, Slc36a3, Arl6, Mrgprb2, Celsr2, Trip6, Tmem243, B3gnt5,
Grb14, Hemk1, Angptl6, Vegfc, Vpreb1a, Sgtb, Gstm5, Lamb2, Ppcs, Fbxl15, Fkbp9, Prss16, Ano8, Rdh10, Ccdc149, Slc25a51, Kctd7, Ppp1r14b, H2-M3, Rnf157, Fzd4, Rras, Ofd1, Map1lc3a, Dnajc27,
Prmt2, Irf2bpl, Bhlha15, Eogt, Lyrm7, Slamf6, Degs2, Nipa1, Fam217b, Trim14, Rem2, Itpa, Prdm9, Vav2, Gmfg, Grpel2, Unc13a, Traf3ip2, Draxin, Gucy1b1, Map1b, Usp20, Kcna3, Rnf17, Oas1c,
Spsb4, Emid1, Rpl18a, Zbtb20, Dhrs9, Klrg2, Klk1b11, Acvr2a, Adamts1, Rnase2a, Aif1, Elk4, Zfp28, Hpgd, Carnmt1, Clstn3, Il21r, Chpf, Fbln1, Tlnrd1, Slc26a11, Pex39, Zfp65, Efnb1, Sdcbp2,
Tesk1, Lsm6, Lcorl, Ak8, Procr, Spats2, Zfp873, Prnp, Rhcg, Stxbp4, Asb2, Sclt1, Cand2, Mylpf, Carns1, Garnl3, Slc36a2, Mafb, Tmem82, Nmnat2, Hhat, Fahd2a, Leng9, Tac4, Prune2,
Fzd5, Phldb1, Ptgs2, Homer1, Zfp697, Smim11, Tha1, Ryr1, Zfp810, Miso1, Abhd14b, Mier1, Sytl1, Wnt6, Borcs7, Kif19a, Rgs12, Cib2, Entpd3, L2hgdh, Pald1, Pdk2, C1qa, Trim58, Stradb,
Eepd1, Icam4, Nap1l3, Gpr155, Klk8, Erich5, S100a1, Abhd14a, Col15a1, Vdr, Olfm2, Il7r, D630045J12Rik, Btg1, Ehhadh, Cdk17, Pkd2, Smurf1, Erc2, Btnl9, C1ra, Jchain, Cracr2b, Sfxn4, Camk2n2,
Ube2s, Tex14, Tpbg, Prelid2, Tssk6, Pgap6, Tmem79, Relt, Pdlim4, Hdhd3, Plekha4, Ivl, Mapre3, Upb1, Tfb2m, Zdhhc3, P2rx5, Grtp1, Slc8a1, Mterf1a, Cetn1, Aox3, Dpf3, Kctd11, Afmid,
N4bp2l1, Dand5, Armcx4, Rpl36a, Dmc1, Ednrb, Nrcam, Acat3, Zfp382, Gm5150, Pcbp4, Map3k14, Tnfaip8l2, Crip1, Plk2, Samd15, Trim46, Wdr62, Zkscan7, Kctd14, Ddx4, Hmgn3, Adipor1, Chrm3, Gon7,
Casp4, Matcap2, Ckm, Axin2, Sec31b, Pard6g, Nectin4, Gm45713, Ppard, Atp7b, Il31ra, Ptp4a2

Targets supported by Western Blot, qPCR (3):
Cdk2, Igf1r, Mef2c
